Organism: Homo sapiens
Source: ChEA3 tissue library, lung
Content: genes co-expressed with the factor in samples of this tissue

Co-expressed genes (300):
RP11-316M21.9, TRAJ29, RPL23AP73, RP11-972L6.2, RPL36P2, SPTLC1P5, RP4-633I8.3, OR7E26P, RP3-412A9.12, RP11-173A6.2, CTD-2302E22.1, SLC9A3P3, TRAJ39, ACTN4P2, TRAJ6, SMTNL1, RPL7P53, RP1-272E8.1, RP11-641C17.2, RPL23AP59, AC096775.2, SERPINA11, RP4-595K12.1, RPL23AP30, BOLA2P3,
SEC13P1, GNAI2P1, RP11-27M5.1, RPL5P10, PPIAP20, RPS27AP3, RPL21P10, RP11-373E16.1, NACAP2, RP11-481H12.1, RPL12P33, CNN2P1, RP11-402J7.2, RPL22P11, AC093106.4, SPMIP3, RPL18AP8, RP11-487E1.2, RP11-428J1.2, RPL39P38, KRT18P51, CRIP1P4, RP11-810O3.2, CCDC197, ZNF184,
RPS15AP40, RPS10P27, RPL3P8, ZBTB8OSP2, MRPL35P2, TRDJ3, RPSAP3, RTEL1P1, TRAJ5, PPIAP9, ZCCHC18, RPS2P6, RP11-744D14.1, TRBV15, RPS12P23, FTLP17, FMO9P, AC104651.2, RPL23AP52, GAPDHP39, RP11-435F17.3, RP11-307I14.2, GRID2IP, AL022237.3, OR6K1P,
TRAV6, RP1-228P16.7, RP11-106M7.4, RPL7P61, RP11-83J16.3, FAM76B, CTD-2161E19.1, RNPS1P1, RPL12P42, AC005517.3, RP11-1099M24.8, AC000089.3, AC090804.1, RP1-223H12.5, DNAJA1P2, RP3-347M6.1, RP11-174O3.1, HNRNPCP8, RP4-612B18.1, RPS27P15, HNRNPA1P21, RPL7P26, CH17-39B16.1, TRDJ1, RP6-159A1.2,
TRAJ33, RP5-1174J21.2, RPL21P71, RP11-25I15.1, TRBV30, AC008280.1, MYL6P3, LRRC75B, RP11-440K22.1, PENK, TRBJ1-6, ATP5F1AP3, ATE1OSP, WAPL, RPL34P1, AP3M2, AC006539.2, ZNF337, RPL23AP58, KRABD4, RP11-295P9.2, MYL6P5, RPSAP61, RPS7P10, THAP12P9,
ACTG1P3, EIF4BP5, TRBV2, RPS18P12, RPL34P34, RPS27P23, RP11-382J24.2, RPS7P4, TRAV21, CNN2P4, TRAV8-6, RP11-339A7.1, VPS16, DHRS12, AC018463.5, COX20P1, RP11-360O19.5, CEPT1, RPL36AP21, RPS4XP11, VMO1, RP11-65N13.6, FBXL3, CH17-232I21.1, RP3-507I15.1,
TNFRSF14, H3P44, RPL5P8, EEF1A1P34, AC098831.4, SNRK, TRBV7-3, OGA, HSF2, ARMC10P1, KCTD9P2, NRL, ARRDC4, RP11-193E15.4, RP11-360D2.2, EEF1GP5, GDPD4, TRBJ2-5, PPIAP13, RP1-27O5.3, ZNF266, GAPDHP74, ERICH6, CLK1, UBBP2,
RPL34P18, RP11-120B7.1, TMEM243, RBM6, RP11-401E5.2, GGA2, CASTOR1, TRBV3-1, RP11-118H4.1, AC097523.1, TRAV8-2, MKRN4P, UBASH3A, H3C9P, AL161905.1, RPS2P48, RP11-83M16.3, RPL7AP11, RP11-488L18.4, FAM30B, UMAD1, ETNPPL, ZXDC, FTLP8, RP1-22N22.1,
CTC-550B14.1, S1PR4, AC008914.1, GFI1, TRBJ2-2P, SRSF11, EVL, PNRC2, PPIAP3, ARGLU1, SACM1L, RSU1P1, C8orf44-SGK3, AC005480.1, RP11-134E15.2, PARVG, AMY2B, IST1, QRICH1, NRIP2, RP11-793I11.1, PGAM1P5, SNRPEP2, TRBJ1-5, CHKB,
PIGA, LYSMD2, TCAF2P1, DCD, CCDC88B, MAF, TRBJ2-6, DMTF1, ZNF682, RP11-216N14.7, RBM26, MYD88, BTN3A1, RP11-64D22.1, GOLGA8A, RP11-291L19.1, FAM111A, CTD-2313J17.3, ZSCAN4, FMO4, PDE7A, GPR25, DEF6, ANAPC4, RP11-30K9.1,
INTS6L, TTLL2, ADCY10P1, RPL5P1, RAP1A, ZMAT1, CELF2, PWWP2A, DDX17, NLRC5, ZBTB1, CASP1, SI, GIT2, PARP12, RP1-40G4P.1, HMCES, PTGES3P1, ARHGEF6, RP11-159F24.2, EEIG2, RSRP1, ECHDC2, BOLL, RPL21P4,
RCOR3, MIA3, CIRBP, DNAJC5G, FLI1, HCLS1, NKTR, PAG1, PCMTD2, PLCB2, ARRDC1, C2orf80, ETNK1, AC079922.2, EOGT, SPATA13, GMFG, RP11-134K1.2, RP11-10G12.1, EEF1A1P3, ERCC5, RP11-85G20.2, SF3B1, ORMDL1, EPS15

Transcription factor: ZNF700 (zinc finger protein 700)
